# Retinal Detachment

Organism: Homo sapiens
Source: Enrichr library GeDiPNet 2023
Set type: genes associated with a disease
Resource: http://gedipnet.bicnirrh.res.in/

Genes (81):
TENM3 ZNF469 POMT2 ALG12 COL9A3 COL5A1 LARGE1 MYOC SF3B1 COL2A1 B4GAT1 APAF1 RHO FAS IKBKG NSMCE2 IQSEC2 HP COL4A1 ADAMTSL1 PRDM5 COL1A1 PRKCQ RAI1 TUBGCP6
FBN1 POMT1 PTPN22 COL9A2 HLA-A GNA11 PTEN POMK GMPPB LRP2 YAP1 BAP1 TEK FZD4 KIF11 LOXL3 ARL6IP6 COL11A1 CHST14 XRCC4 FKRP CPAMD8 COL18A1 PLOD1 B3GALNT2
CRB1 ZNF408 DAG1 CBS CYSLTR2 RXYLT1 PAX6 XYLT2 NDP GNAQ POMGNT2 BEST1 COL5A2 NHS AIFM1 FKTN CAPN5 CYP1B1 BCOR COL9A1 VHL FLII CASP3 DEAF1 LTBP2
LRP5 IFNA2 CRPPA POMGNT1 CASP9 PRSS23
